Organism: Canis lupus familiaris
Source: Gene Ontology annotations
Aspect: biological process
Evidence codes: IBA biological aspect of ancestor; IEA electronic annotation; ISS sequence or structural similarity

Genes annotated directly (1):
- KIT (KIT proto-oncogene, receptor tyrosine kinase): involved in, ISS; IEA

Genes annotated directly: involved in, IBA; IEA (4):
- CITED1 (Cbp/p300 interacting transactivator with Glu/Asp rich carboxy-terminal domain 1)
- TYRP1 (tyrosinase related protein 1)
- MITF
- MREG (melanoregulin)

Genes annotated directly: involved in, IEA (5):
- A0A8I3S522
- LRMDA
- OCA2 (OCA2 melanosomal transmembrane protein)
- OR51E2 (olfactory receptor family 51 subfamily E member 2)
- SLC24A5 (solute carrier family 24 member 5)

GO term: melanocyte differentiation
The process in which a relatively unspecialized cell acquires specialized features of a melanocyte.
Identifier: GO:0030318
Synonyms: melanocyte cell differentiation; melanophore differentiation
Parent terms: is a pigment cell differentiation
